Organism: Saccharomyces cerevisiae S288C
Source: Gene Ontology annotations
Aspect: biological process
Evidence codes: IDA direct assay

Genes annotated directly (1):
- PEX30 (peroxisome biogenesis protein): involved in, IDA PMID:40407417

Further genes annotated to more specific terms (12):
- ECM18 (alpha/beta hydrolase family protein)
- CLD1 (carboxylic ester hydrolase)
- MLG1 (putative acyltransferase)
- SPO14 (phospholipase D)
- ICT1 (lysophosphatidic acid acyltransferase ICT1)
- GPT2 (bifunctional glycerol-3-phosphate/glycerone-phosphate O-acyltransferase GPT2)
- SLC1 (1-acylglycerol-3-phosphate O-acyltransferase SLC1)
- GPD2 (glycerol-3-phosphate dehydrogenase (NAD(+)) GPD2)
- DGK1 (diacylglycerol kinase)
- AYR1 (acylglycerone-phosphate reductase)
- GPD1 (glycerol-3-phosphate dehydrogenase (NAD(+)) GPD1)
- SCT1 (bifunctional glycerol-3-phosphate/glycerone-phosphate O-acyltransferase SCT1)

GO term: phosphatidic acid metabolic process
The chemical reactions and pathways involving phosphatidic acid, any derivative of glycerol phosphate in which both the remaining hydroxyl groups of the glycerol moiety are esterified with fatty acids.
Identifier: GO:0046473
Synonyms: phosphatidic acid metabolism
Parent terms: is a glycerophospholipid metabolic process
Child terms with annotated genes: phosphatidic acid biosynthetic process (12)
